Organism: Saccharomyces cerevisiae S288C
Source: Gene Ontology annotations
Aspect: molecular function
Evidence codes: IDA direct assay; IEA electronic annotation; IMP mutant phenotype; ISS sequence or structural similarity; RCA reviewed computational analysis

Genes annotated directly (1):
- HIS4: enables, IDA PMID:379004; IMP PMID:5919326; IEA; ISS; 2 more

GO term: phosphoribosyl-ATP diphosphatase activity
Catalysis of the reaction: 1-(5-phospho-D-ribosyl)-ATP + H2O = 1-(5-phosphonatoribosyl)-5'-AMP + diphosphate + H+.
Identifier: GO:0004636
Synonyms: phosphoribosyl-ATP pyrophosphatase activity
Parent terms: is a pyrophosphatase activity
